iModulon: Flagellar-2 iModulon
Species: Vibrio natriegens ATCC 14048
Database: iModulonDB, dataset precise104
Function: flagellar assembly protein (Class3)
Category: Structural components
Method: independent component analysis of an RNA expression compendium
Expression variance explained: 3.42%

Member genes:
- PN96_RS01800: PilZ domain-containing protein [Function unknown]
- PN96_RS02435: TIGR03503 family protein [Function unknown]
- PN96_RS02580: flagellin [Cell motility]
- PN96_RS02585: flagellin [Cell motility]
- PN96_RS02590: flagellin [Cell motility]
- flaG (PN96_RS02595): flagellar protein FlaG [Cell motility]
- fliD (PN96_RS02600): flagellar filament capping protein FliD [Cell motility]
- PN96_RS02605: flagellar protein FliT
- fliS (PN96_RS02610): flagellar export chaperone FliS [Cell motility]
- PN96_RS02665: flagellar hook-length control protein FliK [Cell motility]
- fliM (PN96_RS02675): flagellar motor switch protein FliM [Cell motility]
- fliN (PN96_RS02680): flagellar motor switch protein FliN [Cell motility]
- PN96_RS02740: chemotaxis protein CheA [Cell motility]
- PN96_RS02745: chemotaxis response regulator protein-glutamate methylesterase [Cell motility]
- PN96_RS02750: ParA family protein [Cell cycle control, cell division, chromosome partitioning]
- PN96_RS02755: chemotaxis protein CheW [Cell motility]
- PN96_RS02760: chemotaxis protein CheW [Cell motility]
- PN96_RS02765: DUF2802 domain-containing protein [Function unknown]
- PN96_RS03055: alkaline phosphatase [Inorganic ion transport and metabolism]
- PN96_RS03060: hypothetical protein
- PN96_RS03245: hypothetical protein [Function unknown]
- PN96_RS03275: OmpA family protein [Cell motility]
- PN96_RS06125: porin family protein [Cell wall/membrane/envelope biogenesis]
- PN96_RS08550: hypothetical protein
- PN96_RS09660: flagellin [Cell motility]
- flgL (PN96_RS09665): flagellar hook-associated protein FlgL [Cell motility]
- flgK (PN96_RS09670): flagellar hook-associated protein FlgK [Cell motility]
- flgJ (PN96_RS09675): flagellar assembly peptidoglycan hydrolase FlgJ [Cell motility]
- PN96_RS09680: flagellar basal body P-ring protein FlgI [Cell motility]
- flgH (PN96_RS09685): flagellar basal body L-ring protein FlgH [Cell motility]
- flgG (PN96_RS09690): flagellar basal-body rod protein FlgG [Cell motility]
- PN96_RS09695: flagellar basal body rod protein FlgF [Cell motility]
- flgE (PN96_RS09700): flagellar hook protein FlgE [Cell motility]
- flgD (PN96_RS09705): flagellar hook assembly protein FlgD [Cell motility]
- flgC (PN96_RS09710): flagellar basal body rod protein FlgC [Cell motility]
- flgB (PN96_RS09715): flagellar basal body rod protein FlgB [Cell motility]
- PN96_RS09720: protein-glutamate O-methyltransferase [Cell motility]
- PN96_RS09725: chemotaxis protein [Signal transduction mechanisms]
- flgM (PN96_RS09735): flagellar biosynthesis anti-sigma factor FlgM [Cell motility]
- flgN (PN96_RS09740): flagellar export chaperone FlgN [Cell motility]
- flgP (PN96_RS09745): flagellar assembly lipoprotein FlgP [Function unknown]
- PN96_RS09750: membrane protein [Function unknown]
- PN96_RS09755: flagellar assembly protein FlgT [Cell motility]
- PN96_RS10200: flagellar motor protein MotB [Cell motility]
- pomA (PN96_RS10205): flagellar motor protein PomA [Cell motility]
- PN96_RS11530: methyl-accepting chemotaxis protein [Cell motility]
- PN96_RS11630: flagellin [Cell motility]
- PN96_RS12790: hypothetical protein
- PN96_RS12950: GGDEF and EAL domain-containing protein [Signal transduction mechanisms]
- add (PN96_RS12955): adenosine deaminase [Nucleotide transport and metabolism]
- PN96_RS14780: sel1 repeat family protein [Cell motility]
- PN96_RS15865: sel1 repeat family protein [Function unknown]
- PN96_RS18375: methyl-accepting chemotaxis protein [Cell motility]
- arfB (PN96_RS18380): aminoacyl-tRNA hydrolase [Translation, ribosomal structure and biogenesis]
- PN96_RS18405: methyl-accepting chemotaxis protein [Signal transduction mechanisms]
- PN96_RS19550: DMT family transporter [Amino acid transport and metabolism]
- PN96_RS20765: hypothetical protein
- PN96_RS20845: conjugal transfer protein TraF [Function unknown]
- PN96_RS21100: methyl-accepting chemotaxis protein [Cell motility]
- PN96_RS22900: OmpA family protein [Cell wall/membrane/envelope biogenesis]
- PN96_RS23040: methyl-accepting chemotaxis protein [Cell motility]
